# Other glycan degradation

Organism: Danio rerio
Source: FishEnrichr library KEGG 2019
Set type: genes taking part in a curated pathway

Genes (24):
aga engase fuca1.1 fuca1.2 fuca2 gba1 gba2 glb1 hexa hexb hexd man2b1 man2b2 man2c1 manba neu1 neu3.1 neu3.2 neu3.3 neu3.4 neu3.5 neu4 zgc:113333 zgc:153169
